GO term: keratan sulfate proteoglycan metabolic process
Species: Danio rerio
Database: Gene Ontology annotations
Description: The chemical reactions and pathways involving keratan sulfate proteoglycans, which consist of a core protein linked to a keratan sulfate glycosaminoglycan. The keratan sulfate chain is composed of the repeating disaccharide unit beta-(1,4)-N-acetyl-D-glucosamine-beta-(1,3)-galactose, both of which can be sulfated.
Identifier: GO:0042339
Synonyms: keratan sulfate metabolism; keratan sulphate metabolic process; keratan sulphate metabolism
Parent terms: is a proteoglycan metabolic process
Aspect: biological process
Evidence codes: IBA biological aspect of ancestor

Genes annotated directly (1):
- chst1 (carbohydrate sulfotransferase 1): involved in, IBA
